Curated Gene Ontology annotations of one organism
Evidence codes: EXP inferred from experiment

symbiont-mediated perturbation of host cytoskeleton (biological process, GO:0052039)
- Q2QFL5 (Immunodominant surface protein gp47): involved in, EXP PMID:19273555

Organism: Ehrlichia chaffeensis
